Organism: Xenopus laevis
Source: Gene Ontology annotations
Aspect: biological process
Evidence codes: IEA electronic annotation; ISS sequence or structural similarity

Genes annotated directly: acts upstream of or within, IEA (41):
ezh1.S, chd8.L, chd8.S, hira.L, cecr2.S, kat2b.S, znhit1.S, ing3.S, arid1b.S, ino80.L, chd4.L, smarca5.L, chd3.L, satb1.S, ing3.L, chd4.S, baz1b.S, satb1.L, ino80e.S, bptf.S, smarca4.S, bptf.L, ezh1.L, baz1a.L, smarca5.S,
arid1b.L, smarca2.S, ino80b.S, hira.S, ezh2.S, smarca2.L, baz1a.S, ezh2.L, smarcb1.S, smarcb1.L, ino80e.L, smarca4.L, satb2.S, baz1b.L, actl6a.S, dmap1.L

Genes annotated directly: acts upstream of or within, ISS (7):
pcgf1.L, rbbp4.S, mysm1.L, pwwp2a.S, chek1.S, top1.L, mier1.L

Further genes annotated to more specific terms (74):
- alkbh1.L (alkB homolog 1, histone H2A dioxygenase L homeolog)
- atrx.L
- babam1.L (BRISC and BRCA1 A complex member 1 L homeolog)
- baz2a.L (bromodomain adjacent to zinc finger domain 2A L homeolog)
- bend3.L (BEN domain containing 3 L homeolog)
- bend3.S (BEN domain containing 3 S homeolog)
- bmi1.L (BMI1 proto-oncogene, polycomb ring finger L homeolog)
- bmi1.S (BMI1 proto-oncogene, polycomb ring finger S homeolog)
- brcc3.L (BRCA1/BRCA2-containing complex subunit 3 L homeolog)
- ctps1.L (CTP synthase 1 L homeolog)
- ctps1.S (CTP synthase 1 S homeolog)
- ddx21.L (DEAD-box helicase 21 L homeolog)
- ddx21.S (DEAD-box helicase 21 S homeolog)
- ddx4.L (DEAD-box helicase 4 L homeolog)
- h1-0.L (H1.0 linker histone L homeolog)
- h1-0.S (H1.0 linker histone S homeolog)
- h1-10.S (H1.10 linker histone S homeolog)
- h1-6.L (H1.6 linker histone, cluster member L homeolog)
- h1-8.L (H1.8 linker histone L homeolog)
- h1-8.S (H1.8 linker histone S homeolog)
- h2axl.S (H2AX variant histone like S homeolog)
- h2bc11.S (H2B clustered histone 11 S homeolog)
- h3c14.L (H3 clustered histone 14 L homeolog)
- h4c1.L (H4 clustered histone 1 L homeolog)
- hat1.L (histone acetyltransferase 1 L homeolog)
- hat1.S (histone acetyltransferase 1 S homeolog)
- kat6a.S (K(lysine) acetyltransferase 6A S homeolog)
- kat7.L (lysine acetyltransferase 7 L homeolog)
- kdm1a.L (lysine (K)-specific demethylase 1A L homeolog)
- kdm1b.L (lysine (K)-specific demethylase 1B L homeolog)
- kdm5a.L (lysine demethylase 5A L homeolog)
- macroh2a1.L (macroH2A.1 histoneL homeolog)
- macroh2a2.L (macroH2A.2 histone L homeolog)
- macroh2a2.S (macroH2A.2 histone S homeolog)
- mecp2.S (methyl-CpG binding protein 2 S homeolog)
- mre11.L (MRE11 homolog, double strand break repair nuclease L homeolog)
- nap1l1.L (nucleosome assembly protein 1 like 1 L homeolog)
- nap1l1.S (nucleosome assembly protein 1 like 1 S homeolog)
- nap1l4.S (nucleosome assembly protein 1like 4 S homeolog)
- nbn.L (nibrin L homeolog)
- prmt7.L (protein arginine methyltransferase 7 L homeolog)
- rad50.L (RAD50 homolog, double strand break repair protein L homeolog)
- rad50.S (RAD50 homolog, double strand break repair protein S homeolog)
- ring1.L (ring finger protein 1 L homeolog)
- ring1.S (ring finger protein 1 S homeolog)
- rnf168.L (ring finger protein 168, E3 ubiquitin protein ligase L homeolog)
- rnf8.L (ring finger protein 8, E3 ubiquitin protein ligase L homeolog)
- rnf8.S (ring finger protein 8, E3 ubiquitin protein ligase S homeolog)
- set.L (SET nuclear proto-oncogene L homeolog)
- set.S (SET nuclear proto-oncogene S homeolog)
- setdb1.L (SET domain bifurcated 1 L homeolog)
- setdb1.S (SET domain bifurcated 1 S homeolog)
- shprh.S (SNF2 histone linker PHD RING helicase, E3 ubiquitin protein ligase S homeolog)
- sirt7.L (sirtuin 7 L homeolog)
- smyd5.L (SMYD family member 5 L homeolog)
- spty2d1.S
- supt4h1.L (SPT4 homolog, DSIF elongation factor subunit L homeolog)
- supt6h.L (SPT6 homolog, histone chaperone L homeolog)
- suv39h1.L (suppressor of variegation 3-9 homolog 1 L homeolog)
- tasor.L (transcription activation suppressor L homeolog)
- tasor.S (transcription activation suppressor S homeolog)
- tdg.S (thymine DNA glycosylase S homeolog)
- tdrd5.L (tudor domain containing 5 L homeolog)
- tet2.L (tet methylcytosine dioxygenase 2 L homeolog)
- tet2.S (tet methylcytosine dioxygenase 2 S homeolog)
- tet3.L (tet methylcytosine dioxygenase 3 L homeolog)
- tet3.S (tet methylcytosine dioxygenase 3 S homeolog)
- trim37.L (tripartite motif containing 37 L homeolog)
- trim37.S (tripartite motif containing 37 S homeolog)
- tspyl2.L (TSPY-like 2 L homeolog)
- tspyl2.S (TSPY-like 2 S homeolog)
- uhrf1.S (ubiquitin-like with PHD and ring finger domains 1 S homeolog)
- vps72.L (vacuolar protein sorting 72 homolog L homeolog)
- XB5900552.L (histone H1B L homeolog)

GO term: chromatin remodeling
A dynamic process of chromatin reorganization resulting in changes to chromatin structure. These changes allow DNA metabolic processes such as transcriptional regulation, DNA recombination, DNA repair, and DNA replication.
Identifier: GO:0006338
Synonyms: chromatin modeling; chromatin modelling; chromatin remodelling
Parent terms: is a chromatin organization
Child terms with annotated genes: nucleosome organization (20); epigenetic regulation of gene expression (44); R-loop processing (6); transcription elongation-coupled chromatin remodeling (2); DNA repair-dependent chromatin remodeling (9)
